MYH10 (Homo sapiens): relations recorded in MSigDB transcription factor motif sets

MYH10 has its expression controlled by CEBPA; CUX1; E2F1; E2F4; ETS1; ETS2; GFI1; GTF3A; HNF4A; LEF1; LMO2; MEF2A; MYOD1; NR2F2; PAX5; PITX2; PPARA [PMID 19710929]; RB1; SP1; SREBF1; STAT1; TCF3; TFDP1; TFDP2; ZEB1.